Structure: ABalaapappa
Species: Caenorhabditis elegans
Database: WormBase anatomy annotations
Description: embryonic cell
Identifier: WBbt:0006417
Parent terms: is a apoptotic cell; is a embryonic cell

Genes expressed here (3):
- elt-6 (Transcription factor elt-6): WBPaper00004833
- egl-18 (Putative transcription factor egl-18): WBPaper00004833
- hcp-3 (Histone H3-like centromeric protein hcp-3): uncertain, WBPaper00005281
